# KNS81 CENTRAL NERVOUS SYSTEM TenPx29

Organism: Homo sapiens
Source: Enrichr library CCLE Proteomics 2020
Set type: proteins with high abundance in a cell line or tissue by mass spectrometry
Resource: https://portals.broadinstitute.org/ccle

Genes (1252):
SNX17, CCN2, TRPM4, AP2B1, GAS6, INTS1, ACTB, DPY19L3, ADPGK, MOSPD2, AKAP7, L1CAM, SPHK2, ATP13A3, WFS1, MANEA, GLG1, TECR, LRIG3, LRRC8A, ATG4C, SPRYD7, PIEZO1, FOS, TMEM185B,
COL6A1, SLC12A8, LMBRD2, DHRS7B, ATP6V1D, FAM219B, AGPAT3, POLDIP2, F9, CPT2, IGDCC4, SYTL5, PIGT, JMJD8, PGRMC2, MFAP3, FARS2, GALNT10, ARSB, STX16, NUMBL, CADM1, OSBPL9, HPS3, LRP1,
SCARB2, EMC4, RETSAT, PML, SCAP, CCN1, CANX, PLCD3, MMP2, DCBLD2, CNPY4, ERBIN, COL18A1, GREB1, C6orf136, ACSS3, TMEM165, CCND3, SPPL2A, ABCD1, HACD3, SYTL4, MFGE8, PSTPIP1, SPG21,
VAMP2, MTARC2, GPC6, GPR155, VPS33A, IDH3B, CAMLG, SLC31A1, SLC39A6, AP3S2, NOVA1, NPR1, HK1, LDAH, INTS10, B3GNT1, TIMP2, PIGU, HEG1, COL11A1, STMN4, ALG5, TMCC1, YIPF4, ANKRD46,
SLC30A5, PTCD3, EDIL3, SRPX2, CHID1, NACC2, TMX3, IGF2R, CNP, TOM1L2, CYBC1, BCAP29, ZDHHC13, LMBRD1, AFG1L, ALG2, B4GALT1, LMBR1, RAB35, POU3F2, WDR7, DDR2, NDUFB5, TMEM87A, TOR1A,
KLHL13, CRB2, LIG4, SLC26A11, MSMO1, CACFD1, FBXL20, TTC13, NIPSNAP3B, BET1, GPM6B, DGUOK, OSBP2, SLC30A1, GNS, UTRN, CRAT, ASPHD1, VAMP5, RAB27B, EMC3, MPV17, RAB24, AUP1, NDUFS1,
DSTYK, TRIM35, SPDL1, ATP6V1C1, RAB1A, ADCY6, FASTK, MARS2, GTF2H2, SLC66A2, HEXA, CALHM5, GOLT1B, TMEM67, CHST14, CTNNAL1, FBXL4, NSF, OGDH, OGDHL, FADS3, KLHL9, WWP2, MLC1, DKK1,
TMEM131, TMEM94, AFG3L2, BST1, ERGIC1, FBXO9, EXTL2, CLN3, DKK3, GPC4, PDP1, ADAM22, PEX16, ABHD17B, KRIT1, KLHL29, POFUT2, ANK2, GDPD1, MMUT, SFRP4, GYPA, ATP9A, IFT81, SDC1,
MAP1A, ITM2B, TMEM231, STX4, SLC30A6, COLEC12, IL17RA, RARS2, LAYN, PEX2, ACOX3, NT5DC2, SCAMP1, LOX, CHST3, TRHDE, MGRN1, CLPTM1L, CSF1, HGSNAT, HIP1, SLC9A8, C1S, CEMIP, RNF145,
NRCAM, PLPP3, AP1S3, RTN1, SFXN5, MT-ND5, ITGA7, SLC35F6, MMP15, FAM234A, PCNX3, IKBIP, IL13RA1, NDUFB2, LSS, AGPAT4, TBC1D20, OSBPL5, ARHGEF17, F8, EPG5, GET1, NLRX1, MRPS15, SEMA3A,
ARMCX3, PLA2G7, RNF121, PLK2, GPC1, SERINC3, GPR108, SLC35G2, SPPL2B, PAM, UGGT2, ATP6V0A1, XYLT2, TMEM62, KIRREL1, ATP10D, SMARCD3, GOPC, RAB5B, ATP5MF-PTCD1, SLC30A7, SOD3, TAPT1, DAGLB, TEX2,
RACGAP1, PPP1R1A, GLT8D2, CLCN6, RAB10, TARS2, ZDHHC20, COL5A2, CCPG1, DNAJC13, NDUFB3, RNF185, PON2, GBA2, ENPP1, CEP72, STAT2, RANBP6, WNT5B, EPM2AIP1, GRN, OSTM1, NFE2L1, NPNT, GFOD2,
IARS2, ARSD, CASK, LRP4, PDLIM3, F2R, PLEKHB2, FKBP9, SPECC1, ODR4, ZBTB20, ACSF2, EIF2AK3, CLPTM1, MYH15, KIF1B, SGSH, PDE1C, SLC39A1, B3GALNT1, GOLGA1, POU3F3, SARM1, HADHB, TAPBP,
CD151, IFT140, TCF25, TRIM58, NTN4, AP2M1, GPAA1, POMGNT2, M6PR, CD200, TGFBR1, UGCG, RETREG3, SLC44A2, RNF170, ATP2B4, PTK7, SPPL3, ARHGEF26, PGAP6, CEP89, YIPF1, TPP1, SFT2D2, PTTG1IP,
MAP1LC3B2, SLCO3A1, MAP1LC3A, ANTXR1, TVP23C, DMAC1, ILDR2, LIPG, ABCC10, TOR3A, PLBD2, ABCD4, LETM1, PANX2, TMEM120B, ATRAID, TGFB2, MAN1B1, HERC5, ARL4C, ATP6AP1, XPR1, AP2A1, ABCC4, NEMP2,
C4A, TPCN1, ADAM9, MATN2, NFASC, TRPM7, OAS2, AMFR, ABCB6, MYLK, NDUFA13, GPBP1, VPS54, HVCN1, PIGK, MPDZ, FAM20C, CRTAP, CALCOCO2, BACE2, EXT1, OSBPL8, PTPRA, RNF24, RTN4,
FNDC3A, ATL1, MPZL1, INPP5K, PCDHB16, SLIT2, PCDHGB7, CRYAB, ATP5F1C, SLC33A1, TIMMDC1, TRAPPC10, NOMO2, ZDHHC2, PIGL, DNAJC25, SLC61A1, C7, NDUFC2, CYB5R1, ACAD10, SEC22B, ARL10, RGL1, TRAM1,
ARMC10, ABHD16A, SLC35E1, PHETA1, APPL2, IL6ST, JPH2, SLC39A8, PIGS, CNN1, SEC63, COL6A2, UFSP2, SH3BP4, BTN3A3, LEMD2, DDO, MCCC1, ATP6V1B2, MID1, SLC2A8, MYORG, ZNF688, VPS18, HCFC2,
RCC1L, CLCN7, CLCN5, SGCE, TPST1, ACP2, MT-ND2, MAN2B2, LMAN1, YIPF5, TM9SF2, B3GLCT, RABL3, HADHA, CHPF2, ARL8A, CNKSR3, EXTL3, BTN2A1, CTDNEP1, NDUFS2, STARD3, VANGL2, GOSR1, CCDC127,
BNC1, SNX13, LRP12, TMEM9, NBR1, GOLGB1, SLC25A25, ARX, CISD3, SUCO, PLA2G15, PEX3, HCAR2, CHMP6, RAB1C, B4GALT4, STX1B, SLC25A30, LAPTM4A, LRRC7, SLC25A11, EFEMP2, NID1, HPS1, FBXO3,
TTC7A, PRELID1, KIAA0319L, NIPAL1, CS, MARCHF6, ST3GAL5, TMEM120A, ITGB1BP1, PI4K2B, LRP1B, GHDC, A2M, PRKACG, ASPM, TAMM41, CD276, CKAP4, SLC39A7, MIB1, SERINC1, SLC22A17, PLD2, SUGP2, FRMD5,
FBXL2, TMTC3, ALG1, SLC35A1, SPATA20, HLA-A, SLC4A2, MAN2A2, SLC19A1, CLCN3, INTS15, SLC52A2, MMP11, ABHD17A, VCF1, NDST1, UBE4A, RPN2, PRSS12, GALNT1, AGRN, STXBP3, SERPINE1, MICALL2, ANO2,
PI4KAP2, GPHRB, SOAT1, CLN5, BMPR2, SPHK1, MAN2A1, ITM2C, EMC1, GFAP, SLC35B2, SLC38A10, NNT, NCSTN, MT-ND1, CRELD1, NUS1, SLC38A12, RHOBTB3, SEC22A, PDE4A, RNF157, EDEM3, PNKD, RAB22A,
AASS, OAS3, PCYOX1L, PNPLA2, DPM1, BACE1, TYRO3, SLC27A1, AMOT, IFITM3, ARMCX1, EPHA5, YME1L1, CHI3L1, STX8, TULP4, HLA-C, MANEAL, TMX2, ATP6V0A2, C1GALT1, SFRP1, TMEM184C, TAGLN3, FOXRED1,
SORT1, GAP43, ISOC2, ABI3BP, MRPL2, CX3CL1, CD47, GPNMB, ATP13A1, CDS2, PLPP1, ATP6V1H, LAMTOR1, PIGQ, PRSS57, DOLK, MME, STARD3NL, BNC2, OSBPL1A, MRPS9, NECTIN3, GPSM2, P3H3, LNP,
FYCO1, TMEM259, SLC5A3, RAB39A, PCDH20, CLCC1, SPG7, SLC15A4, TAP1, PCDHGC3, PSD3, ABCA1, TRIM4, DYSF, PEX1, LGALS8, GNG12, ABHD12, BTBD2, LPCAT1, RNF130, RAI14, MICAL2, MXRA8, CYBRD1,
KIDINS220, SULF2, ENDOD1, SLC35F5, SLC1A6, PCNX1, VAMP7, NEGR1, CYP2U1, COL25A1, FASTKD1, CDH8, TMEM135, GOLGA7, ACAD8, APH1A, HUS1, HIVEP3, B3GAT3, CEND1, CEP162, LMF2, GBA1, PIGO, B2M,
STX12, SCARA3, OGFOD3, NCOA4, ADCY7, CCM2, ARV1, SLIT3, GDAP2, INVS, NFIX, ANKIB1, RAP2A, CTNND2, EI24, MFHAS1, OLAH, GPAT4, ATP6V1E1, CLN8, MGAT4B, PKD2, SNAP47, ORMDL1, MMP14,
VCAM1, NES, BSCL2, RRN3, NDUFA11, GRAMD1A, MIGA1, IDH3G, MT-ND4, DACH2, UNG, PRKACB, TAX1BP1, PCDHB7, EOGT, TM9SF4, PLOD3, TSPAN6, TMEM237, LEPROT, MRC2, MMAA, C1GALT1C1, PTDSS2, PDSS2,
SUSD6, CNTNAP1, KRT17, TSPAN3, CHPF, SLC39A14, PARP9, DGKK, MTMR4, BMP1, SMURF2, ATP9B, NTRK3, EMC7, SNX19, PLXNA3, NIPSNAP3A, LAMB2, SLC25A3, SLC9D1, ATP6V0C, CD34, QSOX2, IFFO1, IL13RA2,
VPS13A, PI4K2A, RSPRY1, VLDLR, SLC39A3, STT3A, ARSK, CARS2, MBTPS1, APP, FLNC, MOCS1, APBB1, TRPM6, PTCD2, FAR1, SLC25A20, ARL5A, TIMM21, TLR3, RAB7A, VASN, PIGH, MRPS27, EPHA3,
ATP6V1B1, NLGN4X, CDIP1, CD81, OSBPL11, GXYLT1, NLN, NRP2, MTCH1, MAEL, RUSF1, NAT14, YIPF3, PIGN, HOXB4, ATP6V1A, HSDL1, SLC30A9, MCOLN1, PEX13, HFE, PLXNA1, ALG14, GRAMD2B, ELOVL5,
SYNE1, CALCOCO1, PGRMC1, PNPLA8, ABCA3, OLFML3, C6orf47, AFAP1, LMF1, SNTA1, GPX8, NAP1L5, STXBP1, ARSI, CADM3, SCAMP4, SMPD2, APOE, NT5DC3, PLCD1, CCN3, ITPKB, OSGEPL1, EVA1A, SLC49A4,
OPA1, VPS41, NME6, VPS11, HAUS5, SNX14, CSRP2, ABCB8, THBS2, PGM2L1, ENPP5, TENM3, CELSR3, CCDC80, TCTN3, TNFRSF12A, SLC18B1, ATP2C1, TMEM59, LAMP1, CSNK1G2, ROR1, SLC9A6, THY1, UFL1,
FAF2, TRIM22, SMPD1, PPP2R5C, SLC25A6, CHST12, ARL6IP5, RFLNA, TOMM40L, PARP12, KBTBD7, TNFRSF19, GINM1, FMN2, PDPR, IDUA, P3H1, DEF8, DNAJC16, CROT, C5, PCYOX1, ALG9, SLC16A2, TMUB1,
PXMP4, GABARAPL1, CLU, SNTB2, PLPP2, GASK1B, TMEM184B, JAM3, SKA2, SEMA3C, CORO2B, NDUFS7, GAS2L1, COL1A2, RMDN3, DGKB, NHLRC3, PRAF2, GJA1, MRPS24, PRUNE2, PARP14, MCUR1, WWP1, SEL1L3,
SARAF, CYP7B1, MCC, TMEM115, GNA12, TRAPPC1, SLC35C1, EMC2, P3H4, VPS16, RECK, POGLUT1, CPM, GGCX, COL4A5, TMEM248, SURF4, HS6ST1, APOL2, ALG11, MRPL20, DNAJC10, PLOD1, PIK3R6, DEGS1,
PIP4P2, FUNDC1, TRMT2B, SGCB, BRI3, EEA1, UGGT1, MAGT1, TENM2, MLYCD, ADAM28, LUM, TEAD1, IL4I1, SMIM19, JAK1, ARL8B, TMEM192, FABP7, MYO5A, SDCBP, LPAR1, SCPEP1, PRSS3, TMTC4,
HEMGN, L3MBTL2, SDC2, AIFM1, MXRA7, SEC62, TEX264, FGFRL1, RB1CC1, NDUFB6, GLIPR2, WDR45B, PDHA1, CRIM1, CPT1A, SLC2A6, TMEM38B, TMUB2, BCAP31, SAMD9, GFRA1, NDUFA9, CD63, COL14A1, LNPEP,
MYO18A, SLC12A4, ATP6AP2, GAA, DISP1, FDFT1, NAGLU, STEAP3, CTNNA2, TRAM2, GABARAPL2, CDK5RAP3, KIF23, DDRGK1, EXOG, RAB32, QRSL1, UTP14C, EPHA4, SV2A, CRISPLD2, ZNF618, PLXND1, ANO10, CHSY3,
TSPAN9, SERAC1, SQSTM1, NDUFAF5, WWOX, SCLT1, ACVR1, DPY19L4, FARP1, TMEM45A, BLTP2, NSDHL, HS6ST2, SYT11, MIPEP, ADAM12, MFN1, DECR1, VPS45, ACE2, TESK1, EXT2, SLC48A1, DACH1, SSX2IP,
RPN1, ANKFY1, EMILIN1, FAP, MFSD6, TMTC2, FNDC3B, DIABLO, ARMCX2, RAB13, SLC43A2, ATP2B1, DHCR7, SLC25A13, ATRN, YIF1B, SAMD9L, CMTM3, HTRA1, ME2, MATK, LACTB, RAB29, LTAP1, PRCP,
MOXD1, APPBP2, WLS, STK16, PNPT1, MFSD1, TMEM106B, DDOST, NEU1, SLC35A3, MRPS5, PYGO1, ABCA2, MTTP, RABAC1, TNK2, TK2, ELOVL4, IDH3A, OLFML2A, TM7SF3, HAPLN1, GLB1, ARHGAP42, P2RX4,
GALNS, RAB23, DET1, P2RX7, GDE1, ADAM17, ABCC3, GOLM2, ITPR2, ADCY9, DCAKD, GOLGA4, TTYH3, VPS39, CHST10, LARS2, FZD7, RNF11, AP2S1, SLC27A4, MGAT1, EFR3A, KYAT3, NDFIP1, TMEM63B,
KIF1A, RHBDD2, HSD17B7, FAM8A1, FGF1, FITM2, LOXL2, PLEKHA8, POTEF, UBAC2, HYCC1, CFI, BPNT2, SYNGR3, ABCD3, EPDR1, SNX11, SRPRA, PALLD, MAP1B, SLC25A46, UBXN4, CDH4, MX1, MTSS2,
GNAI2, FGFR1, YIPF6, USP30, ATP5F1A, TYK2, RARRES2, NBPF1, HPSE, TRAPPC14, LDLRAD3, KDSR, COLGALT2, ZSCAN18, TMEM181, KCNK6, POMT1, SLC6A8, SOX3, TMEM163, GOLIM4, THBS1, SCARB1, TMEM128, USP33,
SHOX2, RHOT1, DAAM2, TPRA1, PEX10, SYT1, RNF13, PBXIP1, PEX6, SPARC, SAMHD1, SCAMP3, PCDHB8, HRH1, HACL2, SOD2, HACD1, SLC12A9, TCIRG1, HS2ST1, CAPN5, CDIPT, TMEM132A, SERINC5, DLD,
BBS2, FSTL1, FAM120C, TMEM43, MPP2, NDUFA10, KANK2, ATG9A, VPS26B, SIL1, SLIT1, NLGN1, SLC25A12, LEPROTL1, ACAD11, DDX3Y, RAB5A, TMX4, NDUFB11, TUB, MIEF2, FKTN, EXOC3L4, SLC25A16, PCDHGA10,
COL21A1, LAMA1, ATP6V0D1, CCDC144A, CCDC167, PPOX, COL12A1, FZD2, PPIC, PRSS23, ZYG11B, LRIG1, FKBP15, GOSR2, PLEKHM1, ATP11C, MR1, USP35, RAB5C, ENTPD4, NDUFB4, EMC9, APOB, THBS3, LGR4,
VPS8, RETREG2, TPRG1L, NTRK2, MUL1, IL10RB, SLC41A3, CALD1, TMEM208, COX14, MTIF2, LAPTM4B, TAP2, PCDHGC4, ITGBL1, SIDT2, PARS2, CUEDC1, COL5A1, RAB31, PARP16, DRAM2, NEXN, NBAS, PIPOX,
PGS1, RFTN1
